Gene list: ESR2
Organism: Homo sapiens
Source: Harmonizome dataset Hub Proteins Protein-Protein Interactions
Set type: hub protein
Association: protein-hub protein associations from aggregated protein-protein interaction data
Measurement: association by data aggregation
estrogen receptor 2 (ER beta). This gene encodes a member of the family of estrogen receptors and superfamily of nuclear receptor transcription factors. The gene product contains an N-terminal DNA binding domain and C-terminal ligand binding domain and is localized to the nucleus, cytoplasm, and mitochondria. Upon binding to 17beta-estradiol or related ligands, the encoded protein forms homo- or hetero-dimers that interact with specific DNA sequences to activate transcription. Some isoforms dominantly inhibit the activity of other estrogen receptor family members. Several alternatively spliced transcript variants of this gene have been described, but the full-length nature of some of these variants has not been fully characterized. [provided by RefSeq, Jul 2008] (NCBI Entrez Gene Database, 2100)
Link: http://www.ncbi.nlm.nih.gov/gene/2100

Genes (355):
SRSF5 LCK FLNC MKI67 RPL7 PIK3R4 ZFR STAT5A RPS6 VPS41 DBN1 BICD1 RRBP1 REXO4 RRP12 SPOUT1 GSPT1 UBE3A CLASP2 ACTN3 EPB41L5 MYH7B GTF3C3 MYO3B RPL7A
OXT GNL2 RPL36 EDC4 CTTN ASB2 MSH2 WDR18 YWHAH FBLL1 NAT10 FAM120A MTA2 NUP205 LACTB MED23 EFTUD2 MED21 CALM3 PRPH H2BC12L STAU1 AKAP8 POM121C NOP56
MED17 HSPA8 PRRC2C MMS19 NCOR2 PWP1 HNRNPCL1 MRPS31 MYO1D DDX41 MED6 RTCB SMARCE1 EPS15L1 HR RPS24 SERPINH1 MAPK1 RPL29 CCNC RBM10 LRRC59 COPG2 KANK2 MED14
VMAC HEATR4 PABPC5 DLGAP4 PIAS3 GTPBP4 PIP HCFC1 EXOSC10 NEFH SREBF1 MYH4 JMJD1C SLC7A6 KATNAL2 GFAP NCOA2 LAD1 LONP1 PTPN23 NCOA6 SPTBN2 AKAP13 RPS16 EP300
PRMT2 RPL10A PRKRA TEX10 NKRF YWHAQ PSMC3IP RPS11 CDC5L CCP110 SMAD2 MED10 DNTTIP2 HTATSF1 NR0B1 RBM47 PPP5C WDR62 COIL RPL32 FMR1 HSPA6 SCN1A GTF3C2 MYH7
MRPS2 PIAS2 SF3A1 LARP1 SEMG2 POM121 PRKDC MRPS27 DNTTIP1 PBRM1 PELP1 ANAPC5 ARPC2 CWC27 MYH13 NOLC1 CTNNB1 NCBP1 KRI1 GNB3 MRPL45 RPL23A RFC1 BCAS2 PABPC3
MYL6 MED24 TTC21B ACTB ZFP91 KHDRBS1 MAPK11 SMTN RRP1 UBN1 NEBL GTF3C4 SP1 SMARCC2 LIMA1 SRC CLCF1 SENP3 RACK1 MED7 PKP3 RBFOX2 PURA BAIAP2L1 SRRM2
RBM25 SSR1 MRPS5 RPL23 MRPS9 GIGYF1 HNRNPH2 H4C1 SHROOM3 POLR1E RBMXL2 ACSM2B SERBP1 SF3B3 HSPA1A ATG2A EXOSC4 CWC15 PPRC1 RFC4 RPL3L MRPS21 BRD8 WIPI1 ZC3H18
GOLGA3 SYNGAP1 CCAR1 MED4 RIMS2 ACAD11 MIDEAS TRIP4 SMC1A SMAD3 NCOR1 RPS6KA1 HCFC2 RALY RPS9 SRSF2 GCC2 RPL17 HP1BP3 PSMD1 PRDX3 NFKBIB ANKFY1 COPB2 SIPA1L2
WNK4 NCOA7 MAPK3 RPS7 SMN1 CDC16 DDX3X DDX54 DDX17 CDK8 PSMD12 MKNK2 RBM43 LAS1L RBM28 GNL3 UBR3 ZSWIM9 NCOA1 FOXL2 CSE1L ZBTB17 MRPS15 GSN RPL18A
NCOA3 EEF1A2 MYH14 AP2A1 RPLP0 MRPS22 MYO1C STK31 SMARCA5 MRPL44 DDX5 RPF2 ESR2 FLNB SIN3A GTF3C5 ZNF512B NRIP1 MED1 PRDX4 MAD2L1 AKAP9 CPT1A CALM2 CNN1
ZNF638 RPS4X PNRC1 CREBBP BCLAF1 AKT1 TRIM59 PTCD3 PABPC1L MED27 CPSF6 BAZ1A FTSJ3 PES1 LYAR TAF15 TCOF1 MED16 ZNHIT3 FIP1L1 MED20 PREPL SURF6 RPS17 DDX50
DOK6 DDX39A MYLK2 PURB NR0B2 NBPF8 RPS25 PNRC2 RPL36AL MLLT1 SMAD4 CALM1 LRRC1 RMDN3 FLG PRPF31 MED13 PROSER2 PPARGC1A RPS26 SPRR1B CCDC106 RPS4Y1 ACTN1 RRP1B
SND1 FXR2 MYBBP1A RPS18 TRIM24 H1-2 EIF2A GTF3C1 ACTR3 RPS13 MYOD1 RBM14 ZC3HAV1 ESR1 RPS3 DAP3 THOC6 RBM39 LAMB1 UBC RFC2 PIAS1 RPS27A RPS27L CHM
TOGARAM1 MED12 VIM GOLGA4 CGN
